# neurotransmitter transmembrane transporter activity (GO:0005326)

Organism: Rattus norvegicus
Source: miEAA, GO Annotations indirect mature

microRNAs (3):
- rno-miR-181a-5p
- rno-miR-327
- rno-miR-7a-5p
